Organism: Homo sapiens
Source: Harmonizome dataset HuGE Navigator Gene-Phenotype Associations
Set type: phenotype
Association: gene-phenotype associations by automated GWAS curation
Measurement: genetic association by text-mining

Genes (8):
- DROSHA (drosha ribonuclease III)
- SUZ12 (SUZ12 polycomb repressive complex 2 subunit)
- DDX5 (DEAD-box helicase 5)
- EGF (epidermal growth factor)
- GEMIN4 (gem nuclear organelle associated protein 4)
- AGO2 (argonaute RISC catalytic component 2)
- TP53 (tumor protein p53)
- ERBB2 (erb-b2 receptor tyrosine kinase 2)

Gene list: Neurilemmoma
